JUN kinase binding
Caenorhabditis elegans, Gene Ontology annotations

Binding to JUN kinase, an enzyme that catalyzes the phosphorylation and activation of members of the JUN family.

Identifier: GO:0008432
Synonyms: JNK binding
Parent terms: is a protein kinase binding
Aspect: molecular function
Evidence codes: IBA biological aspect of ancestor; IEA electronic annotation; IPI physical interaction

Genes annotated directly (6):
- sacy-1 (RNA helicase): enables, IEA
- glh-2 (ATP-dependent RNA helicase glh-2): enables, IEA
- glh-4 (ATP-dependent RNA helicase glh-4): enables, IPI with kgb-1 PMID:12435362; IEA
- glh-3 (ATP-dependent RNA helicase glh-3): enables, IPI with kgb-1 PMID:12435362; IEA
- unc-16 (JNK-interacting protein): enables, IBA
- glh-1 (ATP-dependent RNA helicase glh-1): enables, IPI with kgb-1 PMID:12435362; IEA
